Organism: Canis lupus familiaris
Source: Gene Ontology annotations
Aspect: molecular function
Evidence codes: IEA electronic annotation; ISS sequence or structural similarity

Genes annotated directly (1):
- APOE (apolipoprotein E): enables, ISS; IEA

Genes annotated directly: enables, IEA (7):
CHRD, COMP, DAG1, FBLN7, HPSE2, PLA2G2D, PTPRC

GO term: heparan sulfate proteoglycan binding
Binding to a heparan sulfate proteoglycan, any proteoglycan containing heparan sulfate as the glycosaminoglycan carbohydrate unit.
Identifier: GO:0043395
Parent terms: is a proteoglycan binding
